microRNA set: phosphatase binding
Species: Homo sapiens
Database: miEAA, miRPathDB GO Molecular function mature

microRNAs (43):
- hsa-let-7f-2-3p
- hsa-miR-1-3p
- hsa-miR-106b-3p
- hsa-miR-125a-5p
- hsa-miR-125b-5p
- hsa-miR-126-3p
- hsa-miR-130b-3p
- hsa-miR-135a-5p
- hsa-miR-138-5p
- hsa-miR-143-3p
- hsa-miR-145-5p
- hsa-miR-148a-3p
- hsa-miR-155-5p
- hsa-miR-15a-5p
- hsa-miR-15b-5p
- hsa-miR-17-5p
- hsa-miR-184
- hsa-miR-196b-5p
- hsa-miR-19a-3p
- hsa-miR-200a-3p
- hsa-miR-200b-3p
- hsa-miR-206
- hsa-miR-21-5p
- hsa-miR-218-5p
- hsa-miR-22-3p
- hsa-miR-223-3p
- hsa-miR-27a-3p
- hsa-miR-27a-5p
- hsa-miR-30a-5p
- hsa-miR-3201
- hsa-miR-323a-3p
- hsa-miR-324-5p
- hsa-miR-33a-5p
- hsa-miR-34a-5p
- hsa-miR-3928-3p
- hsa-miR-451a
- hsa-miR-4791
- hsa-miR-491-5p
- hsa-miR-5702
- hsa-miR-6165
- hsa-miR-6805-5p
- hsa-miR-7-1-3p
- hsa-miR-9-3p
